Organism: Homo sapiens
Source: SynGO

Annotated genes (2):
- CACNG2 (calcium voltage-gated channel auxiliary subunit gamma 2): PMID 17329211 (cultneuron, wffluo, patchclamp, overexpression)
- SHISA6 (shisa family member 6): PMID 26931375 (cultneuron, generic, fret, overexpression, antibody)

Synaptic term: postsynaptic neurotransmitter receptor diffusion trapping
GO term: GO:0098970
